Organism: Homo sapiens
Source: miEAA, miRTarBase mature

microRNAs (67):
hsa-let-7a-5p, hsa-let-7b-5p, hsa-let-7c-5p, hsa-let-7d-5p, hsa-let-7e-5p, hsa-let-7f-5p, hsa-let-7g-5p, hsa-let-7i-5p, hsa-miR-101-3p, hsa-miR-103a-3p, hsa-miR-107, hsa-miR-1238-3p, hsa-miR-128-3p, hsa-miR-130b-5p, hsa-miR-136-3p, hsa-miR-144-3p, hsa-miR-15a-5p, hsa-miR-15b-5p, hsa-miR-16-5p, hsa-miR-181a-5p, hsa-miR-186-5p, hsa-miR-193b-3p, hsa-miR-195-5p, hsa-miR-196a-5p, hsa-miR-196b-5p,
hsa-miR-202-3p, hsa-miR-21-5p, hsa-miR-216a-3p, hsa-miR-218-5p, hsa-miR-27a-3p, hsa-miR-27b-3p, hsa-miR-3183, hsa-miR-330-3p, hsa-miR-3681-3p, hsa-miR-369-5p, hsa-miR-3690, hsa-miR-382-3p, hsa-miR-424-5p, hsa-miR-4310, hsa-miR-4458, hsa-miR-4500, hsa-miR-4638-3p, hsa-miR-4723-3p, hsa-miR-4753-3p, hsa-miR-497-5p, hsa-miR-513a-5p, hsa-miR-541-5p, hsa-miR-548ae-3p, hsa-miR-548ah-3p, hsa-miR-548aj-3p,
hsa-miR-548am-3p, hsa-miR-548aq-3p, hsa-miR-548j-3p, hsa-miR-548x-3p, hsa-miR-582-5p, hsa-miR-670-3p, hsa-miR-6715a-3p, hsa-miR-6769b-3p, hsa-miR-6780a-3p, hsa-miR-6817-3p, hsa-miR-6838-5p, hsa-miR-6873-3p, hsa-miR-6881-3p, hsa-miR-7110-3p, hsa-miR-7111-3p, hsa-miR-7157-5p, hsa-miR-98-5p

microRNA set: TGFBR3
